TEAD3 (TEA domain transcription factor 3)
Homo sapiens, ChEA3 tissue library, skin

Content: genes co-expressed with the factor in samples of this tissue

Co-expressed genes (300):
DLGAP4 ZYX PDLIM7 TFE3 RAB11B MYL9 AP2A1 EVI5L TMEM184B CTIF GPC1 SORBS3 ARHGAP23 SH3GL1 SCAMP4 ULK1 CDC42EP1 ZNF865 MAPK7 EHD2 DMPK TLE5 DAPK3 MYO1C SPEG
TNFRSF1A PNPLA2 MARK4 PLXNB2 MAPKAPK2 PTPN23 BOK FAM234A PRKACA MED16 ATN1 PTMS ZFAND3 BCL9L AKT1S1 GNA11 FBRS MLLT1 BMP1 SERPINH1 PLPPR2 CNOT12 SIX5 TGFB1I1 TGFB1
NUCB1 PTK7 LMF2 RFNG CAMTA2 REXO1 SCAF1 QSOX1 NDST1 SCYL1 RELA SLC44A2 RTL8C P4HB MAP7D1 GNB2 WIZ CYB5R3 GSK3A PXDN SLC39A13 LASP1 RAB11FIP5 PIP5K1C NCOR2
COL16A1 ATF6B SLC6A9 TRIP10 GNAI2 SDF4 SLC12A4 POFUT2 PEA15 LRP10 ZER1 VPS37C MRC2 NHERF2 LOXL1 BCAR1 CD151 FHIP2B CREB3L1 CERCAM PIEZO1 GLIS2 TAGLN DVL3 PACS1
RANBP3 CHMP4B NUMBL MAP2K2 PXDC1 TMEM259 GRINA ACTN4 RRAS NECTIN2 NAPA RAB1B CAPZB UBXN6 MED25 CTDSP2 RUSC2 EHD1 CIZ1 NLGN2 MAPK3 UBALD1 PPP1R9B COL1A1 OTUD5
CLPTM1 CNTNAP1 CAVIN1 CCDC9 HDAC7 MLF2 MAPRE3 MAP1LC3A PPP2R5B ABL1 HSF1 SYVN1 WDTC1 RAB35 PPP1R12C FURIN G6PD CIC SRF MBOAT7 GNA12 ECE1 MAP2K7 RARG EMILIN1
DAP ACTN1 PHETA1 TRIM8 EFEMP2 LMOD1 GJD3 CNN2 VASP SIN3B VASN HSPB1 FZR1 PLD3 HS6ST1 WBP2 CRABP2 BTBD2 MRTFA HGS RRBP1 ATP6V0C TMEM256-PLSCR3 FKBP8 MIB2
ZNF358 CRTC2 RIC8A PPP1R18 UBTD1 MAFK EPN1 AP2A2 STRN4 MXRA8 TBC1D17 AC138969.4 CD248 CLIP2 CHPF STX5 SCAMP2 IQSEC2 TBKBP1 MGRN1 PPARD ADGRA2 SLC39A7 GPSM1 ARHGDIA
PLOD1 ATXN7L3 CTDSP1 ARSA STC2 CEP170B OSBPL5 NFATC4 CAPNS1 MAP2K3 COL5A1 NRBP1 PPDPF TESK1 TSC22D4 MGLL CACTIN LAMP1 CNOT3 MRGPRF ABHD8 SLC38A10 PLEKHM2 CDC42BPB RHBDF1
SRC TMEM214 SLC75A1 IKBKG ZC3H3 CC2D1A PCBP1 FKBP10 ATG9A HDAC5 CNN1 ARL8A PFN1 NXPH4 PTOV1 FBLIM1 TAF6 RCN3 MAP4 RAB5C EPS8L2 FHL3 CHPF2 ERGIC1 CPTP
ZNF777 CHMP1A CEBPB R3HDM4 MAN2B2 COL6A1 MGAT1 JPH2 SKI INF2 CEBPD C11orf24 LZTS2 SYDE1 IDUA MAST2 LDB1 SLC9A1 CTDNEP1 CUEDC1 CSNK1G2 MAF1 ITGA5 RBM42 NYAP1
NXN TADA3 COL5A3 PCOLCE MTSS2 MEF2D NIBAN2 ENG IGFBP4 TRIOBP SCARF2 B4GALT2 BGN RP11-1212A22.1 TOLLIP RNH1 CDIPT CDK11B ARAF CARM1 MGAT4B CANT1 ZBTB45 YPEL3 PCBP4
